# restless legs syndrome

Organism: Caenorhabditis elegans
Source: Alliance of Genome Resources disease annotations
Evidence codes: IEA electronic annotation; IMP mutant phenotype

A central nervous system disease characterized by throbbing, pulling creeping or other unpleasant sensations in the legs and the irresistible urge to move them.

Associated genes (8):
- ptp-3 (Tyrosine-protein phosphatase Lar-like;protein-tyrosine-phosphatase): marker via orthology, IEA based on Ptprd (Rno)
- smf-2 (NRAMP-like transporter smf-2): marker via orthology, IEA based on SLC11A2 (Hsa)
- smf-1 (NRAMP-like transporter smf-1): marker via orthology, IEA based on SLC11A2 (Hsa)
- nonu-1 (Smr domain-containing protein): marker via orthology, IEA based on CNP (Hsa)
- smf-3 (NRAMP-like transporter smf-3): marker via orthology, IEA based on SLC11A2 (Hsa)
- unc-62 (Homeobox protein unc-62): implicated, IMP PMID:21710629; IMP PMID:32910473; IMP PMID:34268480 | implicated via orthology, IEA based on CUP9 (Sce), Meis1 (Mmu)
- dop-2 (Dopamine receptor 2): implicated via orthology, IEA based on Drd3 (Mmu)
- hpo-9 (BTB/POZ domain-containing protein 9): implicated via orthology, IEA based on BTBD9 (Dme), Btbd9 (Mmu)

Identifier: DOID:0050425
Synonyms: Ekbom syndrome; hereditary acromelalgia; PERIODIC LIMB MOVEMENTS IN SLEEP; Restless Legs; Restless Leg Syndrome; WED
Parent terms: is a syndrome; is a Intrinsic Sleep Disorders; is a Parasomnias
